Set: RMG-I
Species: Homo sapiens
Database: Harmonizome dataset Sanger Dependency Map Cancer Cell Line Proteomics
Description: cell line derived from Ovarian Carcinoma Tumour (Cell Model Passports, SIDM00352)
Link: https://cellmodelpassports.sanger.ac.uk/passports/SIDM00352
Set type: cell line
Association: gene-cell line associations by differential expression of genes across cell lines
Measurement: protein expression by mass spectrometry

Higher abundance (98):
- ABCC3 (ATP binding cassette subfamily C member 3)
- ABCC4 (ATP binding cassette subfamily C member 4 (PEL blood group))
- ACSF2 (acyl-CoA synthetase family member 2)
- ACSL4 (acyl-CoA synthetase long chain family member 4)
- ACTN2 (actinin alpha 2)
- AGRN (agrin)
- AIF1L (allograft inflammatory factor 1 like)
- ALDH6A1 (aldehyde dehydrogenase 6 family member A1)
- ANXA4 (annexin A4)
- AP2A2 (adaptor related protein complex 2 subunit alpha 2)
- APOL2 (apolipoprotein L2)
- ARG2 (arginase 2)
- ARID5B (AT-rich interaction domain 5B)
- BRK1 (BRICK1 subunit of SCAR/WAVE actin nucleating complex)
- CAT (catalase)
- CDKN2AIP (CDKN2A interacting protein)
- CMBL (carboxymethylenebutenolidase homolog)
- CNP (2',3'-cyclic nucleotide 3' phosphodiesterase)
- COIL (coilin)
- COL18A1 (collagen type XVIII alpha 1 chain)
- COL4A2 (collagen type IV alpha 2 chain)
- CPD (carboxypeptidase D)
- CRYZ (crystallin zeta)
- CYP27A1 (cytochrome P450 family 27 subfamily A member 1)
- DAGLB (diacylglycerol lipase beta)
- DDX52 (DExD-box helicase 52)
- DDX54 (DEAD-box helicase 54)
- DIABLO (diablo IAP-binding mitochondrial protein)
- DNAJC3 (DnaJ heat shock protein family (Hsp40) member C3)
- DPP7 (dipeptidyl peptidase 7)
- ERMP1 (endoplasmic reticulum metallopeptidase 1)
- ERP29 (endoplasmic reticulum protein 29)
- FAM3C (FAM3 metabolism regulating signaling molecule C)
- FARP1 (FERM, ARH/RhoGEF and pleckstrin domain protein 1)
- FNDC3A (fibronectin type III domain containing 3A)
- FUCA1 (alpha-L-fucosidase 1)
- GALNT11 (polypeptide N-acetylgalactosaminyltransferase 11)
- GDA (guanine deaminase)
- GLA (galactosidase alpha)
- GPX7 (glutathione peroxidase 7)
- HAUS7 (HAUS augmin like complex subunit 7)
- HM13 (histocompatibility minor 13)
- HMGCL (3-hydroxy-3-methylglutaryl-CoA lyase)
- HOGA1 (4-hydroxy-2-oxoglutarate aldolase 1)
- HSPG2 (heparan sulfate proteoglycan 2)
- IGFBP7 (insulin like growth factor binding protein 7)
- ITGB3 (integrin subunit beta 3)
- ITM2B (integral membrane protein 2B)
- LAMA5 (laminin subunit alpha 5)
- LAMB2 (laminin subunit beta 2)
- LAMC1 (laminin subunit gamma 1)
- LMAN2 (lectin, mannose binding 2)
- LRRC59 (leucine rich repeat containing 59)
- LYPLA2 (lysophospholipase 2)
- MBOAT7 (membrane bound acylglycerophosphatidylinositol O-acyltransferase MBOAT7)
- MCCC1 (methylcrotonyl-CoA carboxylase subunit 1)
- MMAB (metabolism of cobalamin associated B)
- MTR (5-methyltetrahydrofolate-homocysteine methyltransferase)
- NAGA (alpha-N-acetylgalactosaminidase)
- NID2 (nidogen 2)
- NLRP2 (NLR family pyrin domain containing 2)
- NNMT (nicotinamide N-methyltransferase)
- NPEPPS (aminopeptidase puromycin sensitive)
- NUF2 (NUF2 component of NDC80 kinetochore complex)
- P4HB (prolyl 4-hydroxylase subunit beta)
- PAX8 (paired box 8)
- PDIA6 (protein disulfide isomerase family A member 6)
- PEX14 (peroxisomal biogenesis factor 14)
- PHYH (phytanoyl-CoA 2-hydroxylase)
- PI4KB (phosphatidylinositol 4-kinase beta)
- RBKS (ribokinase)
- RBP4 (retinol binding protein 4)
- RBPMS (RNA binding protein, mRNA processing factor)
- RNASET2 (ribonuclease T2)
- RPS6KB1 (ribosomal protein S6 kinase B1)
- SAR1A (secretion associated Ras related GTPase 1A)
- SCPEP1 (serine carboxypeptidase 1)
- SERPING1 (serpin family G member 1)
- SMPDL3B (sphingomyelin phosphodiesterase acid like 3B)
- SOD2 (superoxide dismutase 2)
- SRSF9 (serine and arginine rich splicing factor 9)
- SYNE2 (spectrin repeat containing nuclear envelope protein 2)
- TGOLN2 (trans-golgi network protein 2)
- TIMM50 (translocase of inner mitochondrial membrane 50)
- TINAGL1 (tubulointerstitial nephritis antigen like 1)
- TM9SF3 (transmembrane 9 superfamily member 3)
- TMED10 (transmembrane p24 trafficking protein 10)
- TMED2 (transmembrane p24 trafficking protein 2)
- TMED5 (transmembrane p24 trafficking protein 5)
- TMED9 (transmembrane p24 trafficking protein 9)
- TMEM245 (transmembrane protein 245)
- TXNDC12 (thioredoxin domain containing 12)
- UBE2Z (ubiquitin conjugating enzyme E2 Z)
- USO1 (USO1 vesicle transport factor)
- UXS1 (UDP-glucuronate decarboxylase 1)
- WDR11 (WD repeat domain 11)
- WFS1 (wolframin ER transmembrane glycoprotein)
- ZFYVE16 (zinc finger FYVE-type containing 16)

Lower abundance (97):
ACBD6 ACE ALAD ARID1A ARMC6 ATP6V0A2 BAZ1B BCAR3 C20orf204 CAV1 CDC42EP1 CDC42EP2 CLPP CRNKL1 CSRP1 CUL4A CXXC1 DCAF7 DCBLD2 DHPS DUS3L ERCC1 ERCC6L FAM171A2 GEMIN2
GGH GID8 GSPT2 GTF2I HAUS6 HLTF HMCES IFT122 IFT25 IFT46 ISG20L2 ISY1 KDF1 KIF4A LAMTOR4 LGALS8 LMBRD2 LTV1 MAX MBIP MEAF6 MEF2B MEPCE MLF2 MLLT1
MORF4L1 MSK32 MYL9 NUDCD3 PAFAH1B1 PEX5 PHLDA2 PLCG2 PLSCR3 POFUT1 POLD2 POLRMT PPP1R14B PPP2R5D PTGR3 PUM1 PVOP2 RAB27B RASA1 RBM3 RICTOR RND3 RNF11 RPL36A RPP25
SIPA1L1 SLC9A6 SNAP25 SPRY4 SRSF2 SYNCRIP TAB1 TCAF1 TFCP2 TIMM44 TIMM8B TMEM123 TMEM126B TMEM179B TRUB1 TSSC4 TUBB2A UBE2E1 VCPIP1 WDR13 WIZ WRNIP1
